positive regulation of actin nucleation
Homo sapiens, Harmonizome dataset GO Biological Process Annotations 2025

Any process that activates or increases the frequency, rate or extent of actin nucleation, the initial step in the formation of an actin filament in which actin monomers combine to form a new filament. (Gene Ontology, GO_0051127)

Link: http://amigo.geneontology.org/amigo/term/GO:0051127
Set type: biological process
Association: gene-biological process associations from curated gene annotations
Measurement: association by literature curation

Genes (11):
WASF1, ABI2, SCIN, CYFIP1, WASF3, GSN, NCKAP1, BRK1, WASF2, WHAMM, FCHSD2
